Gene list: hsa-miR-3682-5p
Species: Homo sapiens
Database: Harmonizome dataset TargetScan Predicted Nonconserved microRNA Targets
Link: http://www.targetscan.org/cgi-bin/targetscan/vert_70/targetscan.cgi?mirg=hsa-miR-3682-5p
Set type: microRNA
Association: target gene-microRNA associations predicted using nonconserved miRNA seed sequences
Measurement: association by computational motif search

Genes (390):
KIAA1217, DNAAF4, LHX9, MBLAC2, SLC23A2, IL6R, ZFAND5, ACADL, LCOR, GABPB2, PWWP2A, DYNC1LI1, ELP1, AADAT, ZNF596, OGT, FOXRED2, GOLGA3, RTCA, TAB1, ACSL3, MAGEL2, FAIM, ZC3HAV1, TFPI,
DLGAP2, SCEL, CHST7, FEZ2, MYOCD, TRPA1, HHLA2, SLAIN1, ZNF548, PTPN4, DNAL1, FHIP1A, MIMS1, NAB1, CLTRN, DCAF4L2, RAB11FIP1, AKT3, DUSP10, LUC7L3, LINC02909, PIGP, VWA5A, ANLN, ZNF543,
MAPK1IP1L, PMAIP1, CD58, PPA1, ELAPOR2, DMRTA1, FOXD4L6, SERPINC1, TRIM9, RCC1, LTF, FOXD4L3, GPR12, ZNF326, FRMD6, TECRL, THAP2, CRACR2A, PPP1R42, MRPL2, LRRTM4, ZNF528, ZNF33B, ZNF451, MDM4,
C9orf72, ASB5, ZNF43, ASB4, CD300A, HNRNPU, KANSL2, SMIM19, MFAP3, VCAN, HASPIN, DOCK4, BBS7, EHMT1, UTP23, MFF, WDFY2, ADH1B, MIS12, FYRD1, MDM2, GABRG1, DNM3, TRPM1, CCDC110,
FPR2, SLC20A1, MECOM, PROCR, FSAF1, KLB, TIPRL, BCL11A, STAT1, RBPJ, LILRB2, GRIN2B, EPHA3, NME5, NELL2, GALR1, PRKD3, ZBTB46, AARD, CENPU, FGF2, DENND5A, DDX18, DDX43, DTWD1,
B3GALT2, NR1D2, GLRB, MGME1, ABCA1, RNF103, SLC24A2, CYP4F3, ZEB2, TDRP, LUM, ORMDL1, MRPS34, GK, VEZF1, ASCC3, HLA-DPB1, FRRS1, ANKEF1, ENTREP2, WSB1, PTGS2, ZNF667, SYT10, EREG,
ZNF277, PLA2G4C, UPF3A, NR3C1, PIGK, CDO1, REG4, ABCB10, CLINT1, PSORS1C1, ARHGAP31, TASL, UGCG, LYVE1, CUL5, GASK1B, SYNJ1, ARHGEF10, ZNF365, PCDH15, BTBD3, ZNF140, TRAT1, ADGRG1, PIK3CD,
RORB, ZNF107, KCTD18, LRRC8B, SCN9A, RPAP3, ELMOD1, PROS1, RNASE1, RAVER2, MSL3, MXI1, LHFPL3, TMEM50B, SPRTN, GABRA4, FLT3, BDKRB2, NIPSNAP3B, ZNF510, RPS27L, FBXO28, PIGN, TCERG1, CLVS1,
FBXO22, DMAC1, INTS6L, PABIR3, CDX1, ZNF92, ZNF10, N4BP2, PEX10, YY2, MORC1, GDPD1, TEX15, EPHA1, MMP8, CRLS1, IGF1, GNPNAT1, PSTK, RIOK2, PSME3IP1, MACO1, SMYD4, ZNF80, BNIP3L,
TGFA, PAMR1, SLC19A2, TAP2, EXD1, CACYBP, GPBP1L1, SAMD5, TRIM38, STAG1, P2RY1, GINS1, MBD1, ZKSCAN5, RFTN1, MAPK14, CAV1, PHIP, ZNF154, LCORL, AS3MT, LMNB1, ZNF75A, CNOT4, QSER1,
ZNF25, PAK2, TEX56P, MICU2, ABITRAM, PRKG1, LCA5, AKAP1, PTP4A1, TMEM237, PDE12, MATN2, STRIP1, ZNF660, AP3M2, ELMO1, ZNF566, CHCHD7, COPS5, GEM, TMED5, ZNF681, SOCS4, ADAMTS1, HBS1L,
HMGCR, SGMS1, ABCB1, C15orf61, IARS2, ZNF100, USP47, PTPMT1, KCNT2, NOMO2, COMMD4, AFAP1L1, ACBD7, CDS1, CERS3, DESI1, PCNA, B4GALT6, CEBPG, ACP3, XRN1, SYNPR, TCEANC2, DDX4, HELLS,
CMBL, HAS2, TASOR, ENPP3, CAMSAP2, TCHH, CATSPERT, GNB4, OXTR, ZNF561-AS1, C9orf57, PBLD, GTF2A2, ADAD2, TRIL, ANKRD50, B3GNT7, FRK, C5orf22, SH3GL1, GIN1, ZFP1, ALKBH1, FKTN, MAP3K20,
NAIP, NARS2, PTPRB, ATP6AP1, NBPF3, MPZL2, BEND2, SLC35A3, CLDN12, IL6, TMEM107, CCDC179, TPR, TLL1, NF2, FN1, TMEM192, NUDT11, C10orf88, GPRASP3, PCDH7, STX11, RTTN, CCDC174, BMPR1B,
UNG, CYB5B, TCAIM, UBA2, ZBTB2, FSTL4, USH2A, ZBTB1, ZNF586, CIMAP3, SUN3, NIPA2, PNN, PPM1E, MAP4K2, ANKRD42, IFI44, KLHL8, ADIPOQ, ASAH1, PHLDB2, SPEF2, CDC14A, GPX7, PAK5,
EPB41L5, ZBTB10, ERO1A, OTOR, FBXL2, LANCL1, XRCC2, NEDD9, PER3, PRKACB, TBC1D32, CWC27, OR12D3, AADACL4, MTFR1
